Organism: Homo sapiens
Source: Harmonizome dataset DISEASES Text-mining Gene-Disease Association Evidence Scores
Set type: disease
Association: gene-disease associations from automated text-mining of biomedical literature
Measurement: association by text-mining

Genes (57):
BAG2, BAG1, ATP5MC3, ATP5MC1, TESC, BNIP1, DPH2, ATP5MC2, PROX1, COCH, CHURC1, NPY5R, SIAE, CRIPTO, ACOT1, BCHE, CLEC2A, ITGA2, NPFF, ACAA1, NIN, MON1A, SLC17A6, ARPP21, ALAS1,
PIK3C2A, AMY2A, NECTIN1, IDH2, CLTC, NTS, GSS, IDH1, MCOLN1, HSPA9, FBXO17, LBR, FOS, LEF1, SLC2A1, ACHE, GCH1, CDSN, TES, HBA1, HBA2, MB, WT1, TH, OPRM1,
HPGDS, RYR1, CD34, MTR, TAP1, CNR1, GRP

Set: spindle cell hemangioma
